phosphatidylinositol-3,4,5-trisphosphate 3-phosphatase activity
Homo sapiens, Gene Ontology annotations

Catalysis of the reaction: phosphatidylinositol-3,4,5-trisphosphate + H2O = phosphatidylinositol-4,5-bisphosphate + phosphate.

Identifier: GO:0016314
Synonyms: PI(3)P 3-phosphatase activity; PI(3,4,5)P3 3-phosphatase activity; PtdIns(3,4,5)P3 3-phosphatase activity
Parent terms: is a phosphatidylinositol trisphosphate phosphatase activity
Aspect: molecular function
Evidence codes: EXP inferred from experiment; IBA biological aspect of ancestor; IDA direct assay; IEA electronic annotation; TAS traceable author statement

Genes annotated directly (6):
- INPP5D (inositol polyphosphate-5-phosphatase D): enables, TAS
- INPP5E (inositol polyphosphate-5-phosphatase E): enables, IEA
- PTEN (phosphatase and tensin homolog): enables, EXP PMID:16824732; IDA PMID:9593664; IDA PMID:9811831; TAS; 2 more
- PTPRQ (protein tyrosine phosphatase receptor type Q): enables, IEA
- TPTE (transmembrane phosphatase with tensin homology): enables, IBA
- TPTE2 (transmembrane phosphoinositide 3-phosphatase and tensin homolog 2): enables, EXP PMID:11716755; IEA; IBA
